Cell type: Bbdi-resistant cells, Breast
Species: Homo sapiens
Database: singleCellBase
Papers: Synthetic Lethal and Resistance Interactions with BET Bromodomain Inhibitors in Triple-Negative Breast Cancer
Tissue: Breast

Markers, PMID 32416067 (3):
BCL2L1, CCND1, CDK4
